# negative regulation of pseudohyphal growth

Organism: Saccharomyces cerevisiae S288C
Source: Gene Ontology annotations
Aspect: biological process
Evidence codes: IEA electronic annotation; IGI genetic interaction; IMP mutant phenotype; NAS non-traceable author statement

Any process that stops, prevents, or reduces the frequency, rate or extent of pseudohyphal growth.

Genes annotated directly (12):
- DIG1 (Dig1p): involved in, IGI with DIG2 PMID:8918885; IGI with DIG2 PMID:9094309
- DIG2 (Dig2p): involved in, IGI with DIG1 PMID:8918885; IGI with DIG1 PMID:9094309
- FKH1 (forkhead family transcription factor FKH1): involved in, IGI with FKH2 PMID:10747051; IGI with FKH2 PMID:10894548; IEA
- FKH2 (forkhead family transcription factor FKH2): involved in, IGI with FKH1 PMID:10747051; IGI with FKH1 PMID:10894548; IMP PMID:10894548; IEA
- IME4 (mRNA (N6-adenosine)-methyltransferase): involved in, IMP PMID:22685417; NAS PMID:36930734
- KAR4 (Kar4p): involved in, NAS PMID:36930734
- MUM2 (Mum2p): involved in, IMP PMID:22685417; NAS PMID:36930734
- NRG1 (transcriptional regulator NRG1): involved in, IGI with NRG2 PMID:12024013; IEA
- NRG2 (Nrg2p): involved in, IGI with NRG1 PMID:12024013; IEA
- SFL1 (Sfl1p): involved in, IMP PMID:12024012; IGI with FLO11 PMID:9811878; IMP PMID:9811878
- SLZ1 (Slz1p): involved in, IMP PMID:22685417; NAS PMID:36930734
- VIR1 (Vir1p): involved in, NAS PMID:36930734

Complexes and other annotated entities (1):
- MIS complex: involved in, NAS PMID:36930734

Identifier: GO:2000221
Parent terms: is a negative regulation of cell growth; is a negative regulation of growth of unicellular organism as a thread of attached cells; is a regulation of pseudohyphal growth
Regulates: negatively regulates pseudohyphal growth
